low tension glaucoma
Homo sapiens, Alliance of Genome Resources disease annotations

An open-angle glaucoma characterized by increased intrinsic resistance to aqueous outflow without known secondary causes, an anatomically narrow anterior chamber angle, or elevated intraocular pressure compared to the average population. Normal tension glaucoma has symptom progressive decreased vision and progressive loss of peripheral vision.

Identifier: DOID:13544
Synonyms: low tension glaucomas
Parent terms: is a open-angle glaucoma; is a optic nerve disease
Evidence codes: IAGP association of genotype and phenotype; IEA electronic annotation; IEP expression pattern

Associated genes (15):
- OPTN (optineurin): implicated, IAGP PMID:16148883; IAGP PMID:15226658; IAGP PMID:15557444 | implicated via orthology, IEA based on Optn (Mmu)
- EDN1 (endothelin 1): marker, IEP PMID:21946544
- ADRB1 (adrenoceptor beta 1): implicated, IAGP PMID:16785856
- SLC1A3 (solute carrier family 1 member 3): implicated via orthology, IEA based on Slc1a3 (Mmu)
- CRP (C-reactive protein): marker, IEP PMID:16148587
- TP53 (tumor protein p53): implicated, IAGP PMID:20357201
- SOD1 (superoxide dismutase 1): implicated via orthology, IEA based on Sod1 (Mmu) | marker, IEP PMID:21421868
- BDNF (brain derived neurotrophic factor): marker, IEP PMID:19861219
- SLC1A1 (solute carrier family 1 member 1): implicated via orthology, IEA based on Slc1a1 (Mmu)
- TLR4 (toll like receptor 4): implicated, IAGP PMID:22831837
- APOE (apolipoprotein E): implicated, IAGP PMID:16778644
- CAV2 (caveolin 2): implicated, IAGP PMID:23743525
- HSPD1 (heat shock protein family D (Hsp60) member 1): implicated via orthology, IEA based on Hspd1 (Rno)
- TNF (tumor necrosis factor): implicated, IAGP PMID:15557444
- MYOC (myocilin): implicated, IAGP PMID:16148883

Shown not to apply (3):
- TLR4 : not implicated, IAGP PMID:21921986
- CRP : not marker, IEP PMID:22966842
- CAV1 (caveolin 1): not implicated, IAGP PMID:23743525
